GO term: mitochondrial fatty acid beta-oxidation multienzyme complex
Species: Xenopus laevis
Database: Gene Ontology annotations
Description: A multienzyme complex possessing three activities in two subunits (alpha and beta) that catalyzes three steps of the fatty acid beta-oxidation cycle within the mitochondrial matrix. The alpha subunit comprises the enoyl-CoA hydratase (ECH) and 3-hydroxyacyl-CoA dehydrogenase (HACD) activities, and the beta subunit contains the acetyl-CoA C-acyltransferase (KACT)/thiolase activity.
Identifier: GO:0016507
Parent terms: is a fatty acid beta-oxidation multienzyme complex; is a mitochondrial protein-containing complex; part of mitochondrial matrix
Aspect: cellular component
Evidence codes: IEA electronic annotation

Genes annotated directly (2):
- hadha.L (hydroxyacyl-CoA dehydrogenase trifunctional multienzyme complex subunit alpha L homeolog): part of, IEA
- hadha.S (hydroxyacyl-CoA dehydrogenase trifunctional multienzyme complex subunit alpha S homeolog): part of, IEA
